# positive regulation of vascular endothelial cell proliferation (GO:1905564)

Organism: Homo sapiens
Source: miEAA, GO Annotations indirect mature

microRNAs (656):
hsa-miR-6747-3p, hsa-miR-1-3p, hsa-miR-30c-5p, hsa-let-7a-5p, hsa-miR-1911-3p, hsa-miR-656-3p, hsa-miR-548a-3p, hsa-miR-224-5p, hsa-miR-4699-3p, hsa-miR-8085, hsa-miR-2467-3p, hsa-miR-483-3p, hsa-miR-4716-3p, hsa-miR-148a-5p, hsa-miR-92a-3p, hsa-miR-4725-5p, hsa-miR-642b-3p, hsa-miR-362-3p, hsa-miR-188-5p, hsa-miR-608, hsa-miR-6749-3p, hsa-miR-544b, hsa-miR-518a-5p, hsa-miR-128-3p, hsa-miR-6859-3p,
hsa-miR-3184-5p, hsa-miR-191-3p, hsa-miR-8485, hsa-miR-648, hsa-miR-4527, hsa-miR-103a-3p, hsa-miR-130a-5p, hsa-miR-4465, hsa-miR-140-5p, hsa-miR-384, hsa-miR-4510, hsa-miR-132-3p, hsa-miR-3680-3p, hsa-miR-3689d, hsa-miR-4533, hsa-miR-1271-3p, hsa-miR-320b, hsa-miR-765, hsa-miR-3976, hsa-miR-181a-5p, hsa-miR-619-5p, hsa-miR-185-5p, hsa-miR-222-3p, hsa-miR-320d, hsa-miR-6873-5p,
hsa-miR-1277-5p, hsa-miR-1304-3p, hsa-miR-6878-3p, hsa-miR-567, hsa-miR-6794-5p, hsa-miR-5590-5p, hsa-miR-561-5p, hsa-miR-5697, hsa-miR-6807-3p, hsa-miR-759, hsa-miR-7977, hsa-miR-5011-5p, hsa-miR-557, hsa-miR-670-3p, hsa-miR-4493, hsa-miR-527, hsa-miR-193b-3p, hsa-miR-6829-3p, hsa-miR-4460, hsa-miR-5683, hsa-miR-129-5p, hsa-miR-6782-5p, hsa-miR-186-3p, hsa-miR-3153, hsa-miR-6133,
hsa-miR-3692-3p, hsa-miR-6789-5p, hsa-miR-6739-5p, hsa-miR-6753-5p, hsa-miR-148a-3p, hsa-miR-3148, hsa-miR-548p, hsa-miR-424-5p, hsa-miR-3129-5p, hsa-miR-2355-5p, hsa-miR-4659a-3p, hsa-miR-515-3p, hsa-miR-6864-3p, hsa-miR-663b, hsa-miR-6868-3p, hsa-miR-1284, hsa-miR-329-5p, hsa-miR-7109-3p, hsa-miR-4262, hsa-miR-582-5p, hsa-miR-552-5p, hsa-miR-4797-3p, hsa-miR-4731-5p, hsa-miR-6831-5p, hsa-miR-3714,
hsa-miR-34a-5p, hsa-miR-6760-5p, hsa-miR-3677-5p, hsa-miR-6870-3p, hsa-miR-1323, hsa-miR-26a-5p, hsa-miR-106b-5p, hsa-miR-6778-3p, hsa-miR-4668-5p, hsa-miR-548ah-3p, hsa-miR-4278, hsa-miR-4672, hsa-miR-646, hsa-miR-6130, hsa-miR-21-5p, hsa-miR-6867-3p, hsa-miR-383-3p, hsa-miR-16-5p, hsa-miR-891b, hsa-let-7e-5p, hsa-miR-4264, hsa-miR-5692b, hsa-miR-217-5p, hsa-miR-372-3p, hsa-miR-1343-5p,
hsa-miR-27a-3p, hsa-miR-363-3p, hsa-miR-5192, hsa-miR-6875-5p, hsa-miR-4749-3p, hsa-miR-654-3p, hsa-miR-6513-5p, hsa-miR-4485-5p, hsa-miR-6882-5p, hsa-miR-6766-5p, hsa-miR-4288, hsa-miR-6134, hsa-miR-125b-5p, hsa-miR-519d-5p, hsa-miR-2117, hsa-miR-192-5p, hsa-miR-6880-5p, hsa-miR-520a-3p, hsa-miR-6825-5p, hsa-miR-106a-3p, hsa-miR-766-5p, hsa-miR-31-3p, hsa-miR-24-3p, hsa-miR-3143, hsa-miR-33a-5p,
hsa-miR-6790-3p, hsa-miR-6793-3p, hsa-miR-100-5p, hsa-miR-186-5p, hsa-miR-4707-3p, hsa-miR-99b-5p, hsa-miR-4492, hsa-miR-515-5p, hsa-miR-618, hsa-miR-6856-5p, hsa-miR-3672, hsa-miR-141-5p, hsa-miR-6733-5p, hsa-miR-3619-5p, hsa-miR-5787, hsa-miR-1307-3p, hsa-miR-4474-5p, hsa-miR-548o-3p, hsa-miR-520g-3p, hsa-miR-5589-3p, hsa-miR-548c-3p, hsa-miR-4639-5p, hsa-miR-4284, hsa-miR-6756-5p, hsa-miR-155-3p,
hsa-miR-324-3p, hsa-miR-5190, hsa-miR-571, hsa-miR-302b-5p, hsa-miR-221-3p, hsa-miR-423-5p, hsa-miR-212-5p, hsa-miR-493-5p, hsa-miR-8068, hsa-miR-7161-5p, hsa-miR-4682, hsa-miR-3151-5p, hsa-miR-4424, hsa-miR-4428, hsa-miR-199a-3p, hsa-miR-4487, hsa-miR-5692a, hsa-miR-550a-3-5p, hsa-miR-6819-3p, hsa-miR-4644, hsa-miR-6504-3p, hsa-miR-7854-3p, hsa-miR-7159-5p, hsa-miR-18a-3p, hsa-miR-4452,
hsa-miR-577, hsa-miR-936, hsa-miR-4456, hsa-miR-520b-3p, hsa-miR-503-5p, hsa-miR-6780b-5p, hsa-miR-4477a, hsa-miR-374b-5p, hsa-miR-3166, hsa-miR-3913-5p, hsa-miR-632, hsa-miR-302d-5p, hsa-miR-512-3p, hsa-miR-4691-5p, hsa-miR-107, hsa-miR-1468-3p, hsa-miR-526b-3p, hsa-miR-3122, hsa-miR-3127-3p, hsa-miR-374a-3p, hsa-miR-6731-3p, hsa-miR-4761-3p, hsa-miR-6126, hsa-miR-181c-3p, hsa-miR-708-3p,
hsa-miR-8084, hsa-miR-4670-3p, hsa-miR-181b-5p, hsa-miR-1245b-3p, hsa-miR-4505, hsa-miR-205-5p, hsa-miR-6877-3p, hsa-miR-361-5p, hsa-miR-5194, hsa-miR-509-5p, hsa-miR-7-1-3p, hsa-miR-6738-5p, hsa-miR-152-3p, hsa-miR-7847-3p, hsa-miR-216b-3p, hsa-miR-200c-3p, hsa-miR-1179, hsa-miR-1237-3p, hsa-miR-4757-5p, hsa-miR-373-3p, hsa-miR-497-5p, hsa-miR-103a-2-5p, hsa-miR-5195-3p, hsa-miR-451b, hsa-miR-562,
hsa-miR-4306, hsa-miR-4509, hsa-miR-3180-5p, hsa-miR-335-5p, hsa-miR-214-3p, hsa-miR-6807-5p, hsa-miR-1297, hsa-miR-222-5p, hsa-miR-3941, hsa-miR-4685-3p, hsa-miR-6866-3p, hsa-miR-124-3p, hsa-miR-122-5p, hsa-miR-6821-3p, hsa-miR-6074, hsa-miR-548u, hsa-miR-4271, hsa-miR-6777-5p, hsa-miR-4498, hsa-miR-26b-5p, hsa-miR-4662a-5p, hsa-miR-328-3p, hsa-miR-513a-3p, hsa-miR-4489, hsa-miR-296-3p,
hsa-miR-573, hsa-miR-6506-5p, hsa-miR-4287, hsa-miR-6885-3p, hsa-miR-1224-3p, hsa-miR-6835-3p, hsa-miR-4253, hsa-miR-29c-3p, hsa-miR-10a-5p, hsa-miR-548aq-3p, hsa-miR-6078, hsa-miR-1236-3p, hsa-miR-302b-3p, hsa-miR-378a-5p, hsa-miR-6881-5p, hsa-miR-215-5p, hsa-miR-4310, hsa-miR-5708, hsa-miR-6798-5p, hsa-miR-4638-5p, hsa-miR-185-3p, hsa-miR-2054, hsa-miR-506-5p, hsa-miR-4707-5p, hsa-miR-450a-1-3p,
hsa-miR-6784-3p, hsa-miR-345-3p, hsa-miR-3174, hsa-miR-4680-3p, hsa-let-7g-5p, hsa-miR-507, hsa-miR-5580-5p, hsa-miR-4530, hsa-miR-122-3p, hsa-miR-204-5p, hsa-miR-219a-1-3p, hsa-miR-548f-3p, hsa-miR-6894-5p, hsa-miR-216a-3p, hsa-miR-495-3p, hsa-miR-520e-3p, hsa-miR-1207-5p, hsa-miR-4418, hsa-miR-3919, hsa-miR-5582-5p, hsa-miR-3150a-3p, hsa-miR-6853-3p, hsa-miR-4308, hsa-miR-198, hsa-miR-6791-5p,
hsa-miR-4795-5p, hsa-miR-4286, hsa-miR-3175, hsa-miR-4700-5p, hsa-miR-548ar-3p, hsa-miR-605-3p, hsa-miR-6871-5p, hsa-miR-4755-5p, hsa-miR-5196-5p, hsa-let-7f-5p, hsa-miR-6809-5p, hsa-miR-8077, hsa-miR-3152-3p, hsa-miR-550a-5p, hsa-miR-6751-3p, hsa-miR-548j-3p, hsa-miR-4772-3p, hsa-miR-29a-3p, hsa-miR-3140-5p, hsa-miR-4728-3p, hsa-miR-670-5p, hsa-miR-3529-3p, hsa-miR-607, hsa-miR-892b, hsa-miR-4667-5p,
hsa-miR-302c-3p, hsa-miR-22-3p, hsa-miR-320a-3p, hsa-miR-873-5p, hsa-miR-612, hsa-miR-6763-5p, hsa-miR-450b-5p, hsa-miR-1247-3p, hsa-miR-199b-3p, hsa-miR-4713-5p, hsa-let-7a-2-3p, hsa-miR-6881-3p, hsa-miR-627-3p, hsa-miR-196a-3p, hsa-miR-1281, hsa-miR-6727-3p, hsa-miR-4693-3p, hsa-miR-939-5p, hsa-miR-6838-5p, hsa-miR-6802-3p, hsa-miR-877-3p, hsa-miR-3606-3p, hsa-miR-6734-5p, hsa-miR-4324, hsa-miR-331-3p,
hsa-miR-6132, hsa-miR-548av-3p, hsa-miR-6852-5p, hsa-miR-6832-3p, hsa-miR-4729, hsa-miR-5688, hsa-miR-155-5p, hsa-miR-3191-5p, hsa-miR-520a-5p, hsa-miR-4275, hsa-miR-4733-3p, hsa-miR-223-5p, hsa-miR-1305, hsa-miR-6842-3p, hsa-miR-940, hsa-miR-6769a-5p, hsa-miR-4725-3p, hsa-miR-5695, hsa-miR-1248, hsa-miR-6503-5p, hsa-miR-7154-3p, hsa-miR-600, hsa-miR-642a-3p, hsa-miR-3686, hsa-miR-296-5p,
hsa-miR-634, hsa-miR-452-3p, hsa-miR-5000-3p, hsa-miR-302c-5p, hsa-miR-651-3p, hsa-miR-6129, hsa-miR-203a-3p, hsa-miR-3622a-3p, hsa-miR-887-5p, hsa-miR-5006-3p, hsa-miR-149-5p, hsa-miR-6871-3p, hsa-miR-15a-5p, hsa-miR-4722-3p, hsa-miR-5692c, hsa-miR-6844, hsa-miR-762, hsa-miR-558, hsa-miR-30b-5p, hsa-miR-6127, hsa-miR-513c-3p, hsa-miR-5587-3p, hsa-miR-569, hsa-miR-369-3p, hsa-miR-302a-5p,
hsa-miR-5193, hsa-miR-7-2-3p, hsa-miR-660-3p, hsa-miR-2278, hsa-miR-339-3p, hsa-let-7g-3p, hsa-miR-4709-5p, hsa-miR-6083, hsa-miR-133b, hsa-miR-877-5p, hsa-miR-1226-3p, hsa-miR-297, hsa-miR-335-3p, hsa-miR-5196-3p, hsa-miR-6824-5p, hsa-miR-367-3p, hsa-miR-1976, hsa-miR-3691-3p, hsa-miR-376c-3p, hsa-miR-6792-3p, hsa-miR-4673, hsa-miR-429, hsa-miR-548aj-3p, hsa-miR-520f-5p, hsa-miR-922,
hsa-miR-3671, hsa-miR-6862-3p, hsa-miR-3978, hsa-miR-629-3p, hsa-miR-6893-5p, hsa-miR-4312, hsa-miR-133a-3p, hsa-miR-3681-3p, hsa-miR-4433b-3p, hsa-let-7b-5p, hsa-miR-548x-3p, hsa-miR-519e-5p, hsa-miR-1183, hsa-miR-3685, hsa-miR-211-5p, hsa-miR-4747-5p, hsa-miR-761, hsa-miR-152-5p, hsa-miR-6862-5p, hsa-miR-1324, hsa-miR-5589-5p, hsa-miR-744-5p, hsa-miR-421, hsa-miR-4789-3p, hsa-miR-6763-3p,
hsa-miR-1298-5p, hsa-miR-5089-5p, hsa-miR-4635, hsa-miR-145-5p, hsa-miR-17-5p, hsa-miR-548am-3p, hsa-miR-3065-5p, hsa-miR-4276, hsa-miR-603, hsa-miR-4422, hsa-miR-4643, hsa-miR-218-5p, hsa-miR-195-3p, hsa-miR-4261, hsa-miR-144-3p, hsa-miR-7-5p, hsa-miR-29b-3p, hsa-miR-6741-3p, hsa-miR-137-3p, hsa-miR-23b-3p, hsa-miR-410-3p, hsa-miR-31-5p, hsa-miR-149-3p, hsa-miR-190a-3p, hsa-miR-3064-5p,
hsa-miR-3935, hsa-miR-7157-5p, hsa-miR-200b-3p, hsa-miR-106a-5p, hsa-miR-652-3p, hsa-miR-7160-3p, hsa-miR-6836-5p, hsa-miR-4744, hsa-miR-6758-5p, hsa-miR-625-5p, hsa-miR-205-3p, hsa-miR-520d-3p, hsa-miR-6729-3p, hsa-miR-525-5p, hsa-miR-4798-5p, hsa-miR-223-3p, hsa-miR-4756-3p, hsa-miR-6769b-5p, hsa-miR-4537, hsa-miR-665, hsa-miR-545-3p, hsa-miR-1249-5p, hsa-miR-92a-2-5p, hsa-miR-4291, hsa-miR-330-3p,
hsa-miR-15b-5p, hsa-miR-338-3p, hsa-miR-6515-3p, hsa-miR-195-5p, hsa-miR-125a-5p, hsa-miR-150-5p, hsa-miR-32-5p, hsa-miR-6722-5p, hsa-miR-516b-5p, hsa-miR-302e, hsa-miR-6756-3p, hsa-miR-6504-5p, hsa-miR-548an, hsa-miR-320c, hsa-miR-376b-3p, hsa-miR-1276, hsa-miR-3177-5p, hsa-miR-3665, hsa-miR-1206, hsa-miR-374c-3p, hsa-miR-3200-3p, hsa-miR-6791-3p, hsa-miR-520c-3p, hsa-miR-92b-3p, hsa-miR-302a-3p,
hsa-miR-3942-3p, hsa-miR-4680-5p, hsa-miR-5001-5p, hsa-miR-101-3p, hsa-miR-376a-3p, hsa-miR-1200, hsa-miR-4763-3p, hsa-miR-142-3p, hsa-miR-374a-5p, hsa-miR-27b-3p, hsa-miR-615-5p, hsa-miR-193a-3p, hsa-miR-326, hsa-miR-466, hsa-miR-6752-3p, hsa-miR-25-3p, hsa-miR-4429, hsa-miR-3121-5p, hsa-miR-20a-5p, hsa-miR-361-3p, hsa-miR-6796-3p, hsa-miR-181d-5p, hsa-miR-23c, hsa-miR-519e-3p, hsa-miR-33b-3p,
hsa-miR-892c-5p, hsa-miR-548az-3p, hsa-miR-2110, hsa-miR-6891-3p, hsa-miR-4468, hsa-miR-5010-3p, hsa-miR-375-3p, hsa-miR-3126-5p, hsa-miR-6734-3p, hsa-miR-3162-3p, hsa-miR-324-5p, hsa-miR-509-3-5p, hsa-miR-4659b-3p, hsa-miR-4742-5p, hsa-miR-9-3p, hsa-miR-1914-3p, hsa-miR-6851-5p, hsa-miR-3927-3p, hsa-miR-6072, hsa-miR-202-3p, hsa-miR-4524a-5p, hsa-miR-711, hsa-miR-4778-3p, hsa-miR-4781-3p, hsa-miR-649,
hsa-miR-4651, hsa-miR-6891-5p, hsa-miR-200a-3p, hsa-miR-6731-5p, hsa-miR-548e-3p, hsa-miR-1915-5p, hsa-miR-29b-1-5p, hsa-miR-6797-5p, hsa-miR-6124, hsa-miR-8089, hsa-miR-4793-5p, hsa-miR-744-3p, hsa-miR-4252, hsa-miR-4779, hsa-miR-1199-5p, hsa-miR-4292, hsa-miR-93-5p, hsa-miR-654-5p, hsa-miR-4727-3p, hsa-miR-6515-5p, hsa-miR-6808-5p, hsa-miR-5003-3p, hsa-miR-541-3p, hsa-miR-181c-5p, hsa-miR-3652,
hsa-miR-1229-3p, hsa-miR-298, hsa-miR-329-3p, hsa-miR-153-3p, hsa-miR-4645-5p, hsa-miR-302d-3p, hsa-miR-148b-3p, hsa-miR-20b-5p, hsa-miR-548ae-3p, hsa-miR-146b-5p, hsa-miR-4521, hsa-miR-595, hsa-miR-519d-3p, hsa-miR-4430, hsa-miR-346, hsa-miR-4524b-5p, hsa-miR-4283, hsa-miR-4257, hsa-miR-520h, hsa-miR-6890-3p, hsa-miR-3616-5p, hsa-miR-4436a, hsa-miR-26b-3p, hsa-miR-4670-5p, hsa-miR-6744-3p,
hsa-miR-23a-3p, hsa-miR-3158-5p, hsa-miR-7845-5p, hsa-miR-3173-3p, hsa-miR-1913, hsa-miR-3160-3p
